Set: BL9565 (MAPK6)
Species: Homo sapiens
Database: Harmonizome dataset NURSA Protein Complexes
Set type: protein complex
Association: protein-protein complex associations by identification of protein in complex recovered using IP-MS
Measurement: protein complex by immuno-precipitation followed by mass spectrometry

Genes (47):
- HNRNPU (heterogeneous nuclear ribonucleoprotein U)
- CSNK1G1 (casein kinase 1 gamma 1)
- SHROOM3 (shroom family member 3)
- TUBB (tubulin beta class I)
- NUMA1 (nuclear mitotic apparatus protein 1)
- PIKFYVE (phosphoinositide kinase, FYVE-type zinc finger containing)
- HSPA8 (heat shock protein family A (Hsp70) member 8)
- EEF1G (eukaryotic translation elongation factor 1 gamma)
- NPM1 (nucleophosmin 1)
- HSPA5 (heat shock protein family A (Hsp70) member 5)
- EEF1A1 (eukaryotic translation elongation factor 1 alpha 1)
- RAB3GAP1 (RAB3 GTPase activating protein catalytic subunit 1)
- SMARCC2 (SWI/SNF related BAF chromatin remodeling complex subunit C2)
- LASP1 (LIM and SH3 protein 1)
- FHL3 (four and a half LIM domains 3)
- NUCLEOLIN (nucleolin multifunctional protein)
- PBRM1 (polybromo 1)
- RUVBL2 (RuvB like AAA ATPase 2)
- TRPM8 (transient receptor potential cation channel subfamily M member 8)
- PCBP1 (poly(rC) binding protein 1)
- LAMTOR4 (late endosomal/lysosomal adaptor, MAPK and MTOR activator 4)
- RPL7 (ribosomal protein L7)
- TUBA1C (tubulin alpha 1c)
- RUVBL1 (RuvB like AAA ATPase 1)
- TOP2A (DNA topoisomerase II alpha)
- RGPD1 (RANBP2 like and GRIP domain containing 1)
- MAPK6 (mitogen-activated protein kinase 6)
- PCMT1 (protein-L-isoaspartate (D-aspartate) O-methyltransferase)
- PIK3CA (phosphatidylinositol-4,5-bisphosphate 3-kinase catalytic subunit alpha)
- LMNB1 (lamin B1)
- LMNA (lamin A/C)
- ARID2 (AT-rich interaction domain 2)
- BCL7C (BAF chromatin remodeling complex subunit BCL7C)
- USP25 (ubiquitin specific peptidase 25)
- OTX1 (orthodenticle homeobox 1)
- SEC31A (SEC31 homolog A, COPII component)
- SMARCE1 (SWI/SNF related BAF chromatin remodeling complex subunit E1)
- ACTB (actin beta)
- TUBB4B (tubulin beta 4B class IVb)
- SEC13 (SEC13 homolog, nuclear pore and COPII component)
- FAM171A2 (family with sequence similarity 171 member A2)
- TRIM21 (tripartite motif containing 21)
- HSPB1 (heat shock protein family B (small) member 1)
- DCD (dermcidin)
- HSPA1A (heat shock protein family A (Hsp70) member 1A)
- FLNA (filamin A)
- MYH9 (myosin heavy chain 9)
